Organism: Arabidopsis thaliana
Source: Plant Cistrome DAP-seq (O'Malley et al. 2016)
Assay: DAP-seq on native, methylated leaf genomic DNA
Peaks: 450
Target rule: peak summit from 1,000 bp upstream to 200 bp downstream of the gene start

Genes with a peak near their start (154):
ABCB23, ACP4, AHL22, ARI11, AT1G01320, AT1G02660, AT1G02670, AT1G05860, AT1G06002, AT1G07870, AT1G12490, AT1G20070, AT1G20870, AT1G20875, AT1G33910, AT1G43624, AT1G61640, AT1G62290, AT1G63640, AT1G64140, AT1G64142, AT1G66290, AT1G71110, AT1G80130, AT2G01023,
AT2G08986, AT2G13720, AT2G15500, AT2G25520, AT2G33280, AT2G41231, AT2G42150, AT2G44660, AT2G44830, AT2G47370, AT2G47380, AT3G04000, AT3G06142, AT3G13880, AT3G14410, AT3G15220, AT3G29791, AT3G41762, AT3G41979, AT3G44380, AT3G46430, AT3G46540, AT4G07380, AT4G10010, AT4G20930,
AT4G26555, AT4G26770, AT4G28240, AT4G34975, AT4G35750, AT4G35880, AT5G10340, AT5G11230, AT5G14230, AT5G14790, AT5G17350, AT5G18590, AT5G20430, AT5G21280, AT5G21940, AT5G24155, AT5G24810, AT5G24820, AT5G27920, AT5G33421, AT5G37570, AT5G38300, AT5G40050, AT5G40060, AT5G40855,
AT5G40860, AT5G45210, AT5G48220, AT5G49120, AT5G56240, AT5G62570, AT5G66770, ATHM3, AXL, BBX16, BBX28, BBX9, BES1, BGAL1, BGAL10, BON1, BON2, BT5, CCA1, CES, CESA5, CESA6, CHR42, CIP1, COR314-TM2,
cpHsc70-1, CRN, CSY3, CXIP2, DAN1, DMS11, EPC1, GGH1, GID1B, GLR5, GOX2, GTE2, GTE7, HA2, HAM4, HSFA3, HY5, IAA10, IAA11, INT4, IQD1, iqd2, Iqd4, KIPK, LBD18,
LBD41, MAP65-2, MIPS1, MRLK, MYB120, NAC044, NAGS2, NPSN11, OASA2, POM1, PUB9, RABA4C, RAV1, RBL14, RHA2B, RHD3, RPK1, SBE2.2, SPL12, STO, Tic62, TPPH, UBC25, UBQ10, UMAMIT10,
VLN1, WDL1, WIP3, WRKY47

Regulon: TCP9 binding targets
Family: TCP
Product: TCP family transcription factor
GEO sample: GSM1925646
